Organism: Homo sapiens
Source: ChEA3 tissue library, innate immunity
Content: genes co-expressed with the factor in samples of this tissue

Co-expressed genes (300):
UBE2Q1 VASP ARHGEF2 TJAP1 ZDHHC5 PRCC FBRS NPLOC4 SACK1H STK10 ITGA5 VPS37C CNOT11 DCAF15 PPP6R1 E2F4 SLC43A3 PCNX3 ZNF513 ARHGDIA WDR1 ATF5 FIZ1 GMIP FMNL1
CRTC2 SAMD4B SUPT6H REXO1 CLK2 BCL7B PHRF1 NACC1 TOR4A BAG6 AP3D1 MYH9 EFHD2 ZBTB22 SZRD1 PPARD ZNF646 ZNF697 SMURF1 ZNF598 ZNF787 HMGXB3 STAT6 ISG20L2 RP11-550F7.1
SMG5 RING1 MAP3K11 MLLT6 GSK3A CDC42SE1 DOT1L HMGA1 SH2B3 FOXL2 CAPN15 PPP1R12C SMAP2 AHRR PYCR2 ZNF335 PRKCD RXRB PPRC1 ZNF202 ICOSLG CSNK1G2 RAB35 TMEM214 BAHD1
BCL6 SF3B4 SEC16A RUNX1 ELF4 SCAF1 BRD2 TSC22D4 OTUD5 PLOD3 DHX34 UBP1 KLF16 SLC39A13 SHC1 MED15 CC2D1B IFNGR2 ADARB1 FERMT3 PLCB3 ATF6B PPIF TAF5L PPP1R18
OTX1 MFSD2A AKIRIN2 HSF1 FBXL6 MEPCE AKT1S1 PACSIN2 MYO1E SACK1G BRPF1 RP11-488L18.4 SPI1 TFE3 PRR14 MAFK SYMPK CES2 SZT2 PRRC2A TMEM259 FUT4 DNM2 NKX6-1 ANAPC2
SHOX2 GNA15 EML3 CERS2 CPNE2 ERMAP DUS1L R3HDM4 NOL6 SLC9A8 FMNL3 ULBP2 SH3BP1 CAMTA2 SPATA2 MEF2D PRR32 RAB1B PSD4 UPF1 LGALS9 MYPOP MAP2K7 HGS PURB
NBPF4 IKBKG MAP1S CACTIN ZNF707 DAP ZNF865 KDM5C YY1AP1 YRDC SH3BP2 ARL8A DENND4B NRROS SPINDOC SLC4A2 TATDN2 TAB2 PTBP1 SMG9 ZYX NOMO2 TGFB1 FBXL12 DAZAP1
CAP1 CRLF1 ATP13A1 MSN ZBTB7A MAFG XAGE1A PIM3 MAGEB2 RNF31 VAC14 INAVA IRAK1 PLAGL2 SP9 ZMIZ2 CANT1 EME2 ZSWIM4 ZBTB46 SLC52A2 NFYC STK40 CTDP1 ZNF317
PCDHGA11 ATOSB WIZ SERPINB8 PTGS1 IL6R TRAF3 VAV3 HMGA1P1 NAB2 KCND1 KNOP1P1 PLEK DESI1 AGPAT3 CHPF2 PABPC4 MTRR CH507-9B2.1 FOSL1 TICAM1 PTGER4 CCNK RELB GMEB2
RASSF5 ARAF SLC10A3 CFL1 WBP2 PPT1 POP1 MTRF1L RRP36 ACIN1 RP3-342P20.2 PFDN6 NTSR1 USB1 CAPNS1 MT-CO3 FBXO46 DLST CLPTM1L PIP4P1 STX1A LRCH4 GPSM3 UBALD1 UBE2Z
MT-CO2 GAK NOMO1 PINLYP COL9A2 ZNF384 SPRED2 EWSR1 FOXP4 XAGE1B MED25 PPP1R35 NUP62 RAB5C ATG4D OTUD4 PDE4A RAVER1 PIEZO1 PITPNA RFX8 AGT RP11-2C24.9 MMP14 UTP14A
CHFR TBC1D10B USP36 ABCD1 FHIP1B MYEOV P4HB SPATA31F3 DAXX SIRT6 FOXE1 CITED4 INO80E APOBR NDOR1 HDAC10 HPS6 ZBTB45 LRRC59 CHERP CPSF7 PNP FBXO28 NAPA RP11-274B21.3

Transcription factor: SRF (serum response factor)
